# osteogenesis imperfecta type 4

Organism: Homo sapiens
Source: GenCC gene-disease validity submissions

Genes (11):
- MBTPS2 (membrane bound transcription factor peptidase, site 2): supportive (autosomal dominant, Orphanet) PMID:27380894
- SP7 (Sp7 transcription factor): supportive (autosomal dominant, Orphanet) PMID:21438135
- CRTAP (cartilage associated protein): supportive (autosomal dominant, Orphanet) PMID:21438135
- SERPINF1 (serpin family F member 1): supportive (autosomal dominant, Orphanet) PMID:25046257
- COL1A2 (collagen type I alpha 2 chain): supportive (autosomal dominant, Orphanet) PMID:20301472 PMID:21438135
- SPARC (secreted protein acidic and cysteine rich): supportive (autosomal dominant, Orphanet) PMID:26027498
- WNT1 (Wnt family member 1): supportive (autosomal dominant, Orphanet) PMID:23434763 PMID:25046257
- FKBP10 (FKBP prolyl isomerase 10): supportive (autosomal dominant, Orphanet) PMID:21438135 PMID:25046257
- COL1A1 (collagen type I alpha 1 chain): supportive (autosomal dominant, Orphanet) PMID:20301472 PMID:21438135; definitive (autosomal dominant, G2P) PMID:1613761 PMID:1634225
- PPIB (peptidylprolyl isomerase B): supportive (autosomal dominant, Orphanet) PMID:21282188
- TMEM38B (transmembrane protein 38B): supportive (autosomal dominant, Orphanet) PMID:23313006 PMID:25046257

Identifier: MONDO:0008148
